GO term: extrinsic component of mitochondrial inner membrane
Species: Xenopus tropicalis
Database: Gene Ontology annotations
Description: The component of mitochondrial inner membrane consisting of gene products and protein complexes that are loosely bound to one of its surfaces, but not integrated into the hydrophobic region.
Identifier: GO:0031314
Parent terms: is a extrinsic component of organelle membrane; part of mitochondrial inner membrane
Aspect: cellular component
Evidence codes: IEA electronic annotation

Genes annotated directly: located in, IEA (5):
coq7, coq6, coq5, coq3, coq4
